# negative regulation of intestinal absorption (GO:1904479)

Organism: Mus musculus
Source: miEAA, GO Annotations indirect mature

microRNAs (2):
- mmu-miR-455-3p
- mmu-miR-122-5p
